Organism: Homo sapiens
Source: DSigDB
Evidence: PubChem bioassay activity

Targets (11):
- TDP1 (tyrosyl-DNA phosphodiesterase 1): Potency 0.1496 uM; Potency 0.1884 uM
- CYP19A1 (cytochrome P450 family 19 subfamily A member 1): Potency 0.2371 uM
- ATAD5 (ATPase family AAA domain containing 5): Potency 0.2592 uM
- VDR (vitamin D receptor)
- MTOR (mechanistic target of rapamycin kinase): Potency 5.2119 uM
- NR3C1 (nuclear receptor subfamily 3 group C member 1): Potency 1.5089 uM
- STK33 (serine/threonine kinase 33)
- ESR1 (estrogen receptor 1): Potency 4.2527 uM; Ratio Potency (uM) 7.00369 uM
- AR (androgen receptor): AR Potency (uM) 0.101922 uM; Potency 0.1059 uM; Potency 0.2683 uM
- NR1H4 (nuclear receptor subfamily 1 group H member 4)
- ATXN2 (ataxin 2): Potency 0.2818 uM

Compound: EMETINE
